# T cells, Urinary

Organism: Homo sapiens
Source: singleCellBase
Tissue: Urinary

Markers, PMID 32363111 (2):
CD4, CD8A

Papers: Antibody targeting of B7-H4 enhances the immune response in urothelial carcinoma
